# cell cell contacts variant four emb WBPhenotype:0001126

Organism: Caenorhabditis elegans
Source: WormEnrichr library RNAi Phenotypes WormBase 2018
Set type: genes associated with a phenotype

Genes (41):
- top-2 (DNA topoisomerase 2 top-2)
- npl-4.1 (Nuclear protein localization protein 4 homolog 1)
- rfc-1 (Replication factor C subunit 1)
- dao-5 (Nucleolar protein dao-5)
- mei-1 (Meiotic spindle formation protein mei-1)
- lig-1 (DNA ligase 1)
- ify-1 (Securin-like protein)
- dli-1 (Dynein light intermediate chain)
- mex-6 (Zinc finger protein mex-6)
- ddx-23 (putative ATP-dependent RNA helicase DDX23)
- cyp-31A2 (CYtochrome P450 family)
- pri-2 (DNA primase large subunit)
- mel-28 (Protein mel-28)
- rfc-4 (Replication factor C subunit 4)
- mcm-5 (DNA replication licensing factor mcm-5)
- pold-1 (DNA polymerase delta catalytic subunit)
- sart-3 (Spliceosome associated factor 3, U4/U6 recycling protein)
- prp-38 (Pre-mRNA-splicing factor 38)
- ran-1 (GTP-binding nuclear protein ran-1)
- rnr-1 (Ribonucleoside-diphosphate reductase large subunit)
- tat-5 (Phospholipid-transporting ATPase;putative phospholipid-transporting ATPase tat-5)
- let-99 (Protein let-99)
- cin-4 (DNA topoisomerase-like protein cin-4)
- cyp-31A5 (CYtochrome P450 family)
- lin-5 (Spindle apparatus protein lin-5)
- ran-3 (Regulator of chromosome condensation)
- rfc-3 (Replication factor C subunit 3)
- T24C4.5 (DNA primase)
- puf-3 (PUM-HD domain-containing protein)
- npl-4.2 (Nuclear protein localization protein 4 homolog 2)
- rpb-11 (putative DNA-directed RNA polymerase II subunit RPB11)
- mbk-2 (Dual specificity tyrosine-phosphorylation-regulated kinase mbk-2)
- puf-11 (PUM-HD domain-containing protein)
- mix-1 (Mitotic chromosome and X-chromosome-associated protein mix-1)
- K08E5.1 (uncharacterized protein)
- rsa-1 (Serine/threonine-protein phosphatase 2A regulatory subunit rsa-1)
- pri-1 (DNA primase small subunit)
- cyp-31A3 (CYtochrome P450 family)
- sld-2 (Ribosome biogenesis protein NOP53)
- rpa-1 (putative replication factor A 73 kDa subunit)
- zyg-11 (Early embryogenesis protein zyg-11)
